GO term: response to arsenic-containing substance
Species: Sus scrofa
Database: Gene Ontology annotations
Description: Any process that results in a change in state or activity of a cell or an organism (in terms of movement, secretion, enzyme production, gene expression, etc.) as a result of an arsenic stimulus from compounds containing arsenic, including arsenates, arsenites, and arsenides.
Identifier: GO:0046685
Synonyms: response to arsenic
Parent terms: is a response to chemical
Child terms with annotated genes: cellular response to arsenic-containing substance (12); response to arsenite(3-) (1); response to arsenite ion (2); response to sodium arsenite (4)
Aspect: biological process
Evidence codes: IEA electronic annotation

Genes annotated directly (1):
- RNF4 (ring finger protein 4): involved in, IEA

Further genes annotated to more specific terms (12):
DDX3X HSF1 MKNK2 DAXX HMOX1 VCP HNRNPA1 GSTO2 GSTO1 SLC38A2 MAPK13 ZFAND1
